Phenotype: increased susceptibility to Poxviridae infection induced morbidity/mortality
Species: Mus musculus
Database: Mouse Genome Informatics, Mammalian Phenotype annotations of single-gene genotypes
Description: increased likelihood that an organism will display the expected moribund state caused by a Poxviridae infection or from components of or toxins produced by a virus from this Family
Identifier: MP:0031034
Synonyms: decreased resistance to Poxviridae infection induced morbidity/mortality; increased sensitivity to Poxviridae infection induced morbidity/mortality
Parent terms: is a increased susceptibility to viral infection induced morbidity/mortality; is a increased susceptibility to Poxviridae infection

Genes whose perturbation gives this phenotype (6):
- Cgas (cyclic GMP-AMP synthase): Cgas<tm1d(EUCOMM)Hmgu>/Cgas<tm1d(EUCOMM)Hmgu> PMID:24284630
- Zcchc3 (zinc finger, CCHC domain containing 3): Zcchc3<em1Hbsh>/Zcchc3<em1Hbsh> PMID:30135424
- Tlr4 (toll-like receptor 4): Tlr4<Lps-d>/Tlr4<Lps-d> PMID:18802464
- Agbl4 (ATP/GTP binding protein-like 4): Agbl4<Tn(pb-Act-RFP)1.080115015-HRAZhu>/Agbl4<Tn(pb-Act-RFP)1.080115015-HRAZhu> PMID:26829768
- Agbl5 (ATP/GTP binding protein-like 5): Agbl5<em1Zfa>/Agbl5<em1Zfa> PMID:26829768
- Il15 (interleukin 15): Il15<tm1Imx>/Il15<tm1Imx> PMID:10704459
